Organism: Caenorhabditis elegans
Source: Gene Ontology annotations
Aspect: molecular function
Evidence codes: IEA electronic annotation

Genes annotated directly (1):
- mboa-1: enables, IEA

GO term: sterol O-acyltransferase activity
Catalysis of the reaction: a long-chain fatty acyl-CoA + a sterol = a sterol ester + CoA.
Identifier: GO:0004772
Parent terms: is a acyltransferase activity, transferring groups other than amino-acyl groups
Child terms with annotated genes: cholesterol O-acyltransferase activity (1)
